M16.47 TNF
Homo sapiens, BloodGen3 blood transcription modules

Module aggregate: A18
Method: co-expression across 16 blood transcriptome conditions

Genes (47):
B3GAT1, CCDC186, CFAP58, DCAF4L1, DDX19A, DNAI7, FAM20C, FAS, FLJ45256, FSTL4, FUZ, IL3RA, KCNQ3, LAMA3, LOC286310, LOC727848, HS.131188, HS.156574, HS.282397, HS.390542, HS.542805, HS.552203, HS.565250, HS.574008, HS.574968, MOB1A, MPIG6B, OR2A5, OSBPL1A, PHKA1, POLR2J3, PPIF, PRAF2,
PRR13, RAB13, ROM1, RPPH1, SCRIB, SLC28A1, SLC7A9, STAR, SULT1A2, THRA, TMEM207, TRAIP, XIAP, XKR3
